# detection of virus (GO:0009597)

Organism: Homo sapiens
Source: miEAA, GO Annotations indirect mature

microRNAs (161):
hsa-miR-124-3p hsa-miR-23a-3p hsa-miR-3663-3p hsa-miR-615-3p hsa-miR-149-3p hsa-miR-497-3p hsa-miR-23c hsa-miR-6724-5p hsa-miR-6736-3p hsa-miR-3141 hsa-miR-663a hsa-miR-4330 hsa-miR-206 hsa-let-7i-5p hsa-miR-4528 hsa-miR-548e-5p hsa-miR-150-5p hsa-miR-6875-5p hsa-miR-613 hsa-miR-15a-5p hsa-miR-595 hsa-miR-454-3p hsa-miR-367-3p hsa-miR-4500 hsa-miR-573
hsa-miR-140-3p hsa-miR-545-3p hsa-miR-145-5p hsa-miR-10a-3p hsa-let-7d-5p hsa-miR-4295 hsa-miR-345-5p hsa-miR-6783-5p hsa-miR-3915 hsa-miR-3928-3p hsa-miR-137-3p hsa-miR-98-5p hsa-miR-3126-5p hsa-miR-3681-5p hsa-miR-4756-5p hsa-miR-4274 hsa-let-7f-5p hsa-miR-3662 hsa-miR-3611 hsa-miR-558 hsa-miR-4458 hsa-miR-6776-3p hsa-miR-92a-3p hsa-miR-4484 hsa-miR-181d-3p
hsa-miR-376a-2-5p hsa-miR-4517 hsa-miR-6819-3p hsa-miR-19a-3p hsa-miR-3675-5p hsa-miR-5571-5p hsa-miR-301a-3p hsa-miR-579-3p hsa-miR-622 hsa-miR-6814-5p hsa-miR-25-3p hsa-miR-4706 hsa-miR-16-5p hsa-miR-3646 hsa-miR-6077 hsa-miR-365b-3p hsa-miR-3196 hsa-miR-196b-5p hsa-let-7b-5p hsa-miR-6785-5p hsa-miR-1-3p hsa-miR-28-5p hsa-miR-9-5p hsa-miR-6768-3p hsa-miR-19b-3p
hsa-miR-6796-3p hsa-miR-6889-5p hsa-miR-1224-5p hsa-miR-4724-3p hsa-miR-6129 hsa-miR-204-5p hsa-miR-376b-3p hsa-miR-3666 hsa-miR-130a-3p hsa-miR-7109-3p hsa-miR-4795-5p hsa-miR-6885-5p hsa-miR-32-5p hsa-miR-363-3p hsa-miR-6890-5p hsa-miR-6858-5p hsa-miR-4728-5p hsa-miR-3180-3p hsa-miR-4760-3p hsa-miR-6849-5p hsa-miR-4753-5p hsa-miR-205-5p hsa-miR-4524b-3p hsa-miR-196a-5p hsa-miR-6816-5p
hsa-miR-130a-5p hsa-miR-424-5p hsa-miR-301b-3p hsa-miR-3163 hsa-miR-6780b-5p hsa-miR-1908-5p hsa-miR-6773-5p hsa-miR-4749-5p hsa-miR-4271 hsa-miR-21-5p hsa-miR-6127 hsa-miR-3926 hsa-let-7c-5p hsa-miR-195-5p hsa-miR-92b-3p hsa-miR-758-3p hsa-miR-29b-3p hsa-miR-1252-3p hsa-miR-653-5p hsa-miR-586 hsa-miR-376a-3p hsa-let-7a-5p hsa-miR-6844 hsa-miR-545-5p hsa-miR-211-5p
hsa-miR-6838-5p hsa-miR-6513-3p hsa-miR-6877-3p hsa-let-7e-5p hsa-miR-10b-5p hsa-miR-296-5p hsa-miR-328-5p hsa-miR-130b-3p hsa-miR-497-5p hsa-miR-3616-5p hsa-miR-6825-5p hsa-miR-4510 hsa-miR-664b-3p hsa-miR-6777-5p hsa-miR-4725-3p hsa-miR-6130 hsa-miR-365a-3p hsa-miR-15b-5p hsa-miR-3180 hsa-miR-1321 hsa-miR-1277-3p hsa-miR-6787-5p hsa-miR-4717-3p hsa-let-7g-5p hsa-miR-4645-3p
hsa-miR-383-3p hsa-miR-6133 hsa-miR-4671-3p hsa-miR-26b-5p hsa-miR-548an hsa-miR-4689 hsa-miR-4739 hsa-miR-6834-5p hsa-miR-218-5p hsa-miR-6883-5p hsa-miR-23b-3p
